Organism: Mus musculus
Source: Rat Genome Database disease ontology annotations
Evidence codes: IAGP association of genotype and phenotype; IMP mutant phenotype; ISO sequence orthology

Genes annotated directly (5):
- Mpv17 (MpV17 mitochondrial inner membrane protein): IAGP from MouseDO
- Ccr1 (C-C motif chemokine receptor 1): IMP PMID:15716328
- Col4a4 (collagen, type IV, alpha 4): IAGP from MouseDO; ISO from CTD; ISO from OMIM; 1 more
- Cacna1d (calcium channel, voltage-dependent, L type, alpha 1D subunit): ISO from ClinVar PMID:25741868
- Col4a3 (collagen, type IV, alpha 3): IAGP from MouseDO; ISO from ClinVar PMID:23297803

Disease: Alport syndrome 2
An Alport syndrome that has material basis in homozygous or compound heterozygous mutation in the COL4A3 or the COL4A4 gene, both of which map to chromosome 2q.
Identifier: DOID:0110033
Synonyms: Alport syndrome 2, autosomal recessive; Alport syndrome type 2; ATS2; autosomal recessive Alport syndrome
Parent terms: is a autosomal recessive disease; is a Alport syndrome
